# vesicle organization

Organism: Arabidopsis thaliana
Source: Gene Ontology annotations
Aspect: biological process
Evidence codes: IBA biological aspect of ancestor; IMP mutant phenotype

A process that is carried out at the cellular level which results in the assembly, arrangement of constituent parts, or disassembly of a vesicle.

Genes annotated directly (4):
- SARA1A (secretion-associated RAS super family 1): involved in, IBA
- SAR1B (secretion-associated RAS 1B): involved in, IBA
- PTAC4 (plastid transcriptionally active 4): acts upstream of or within, IMP PMID:11274447
- SAR2 (secretion-associated RAS super family 2): involved in, IBA

Further genes annotated to more specific terms (102):
VPS60.1, AT1G12470, AGD9, SYP32, AT5G10410, AT4G32640, AT1G18830, NPSN12, VPS41, SKD1, VTI1B, AT4G40080, ALA3, AT1G03050, MEMB12, AT1G16230, ATYKT62, AT5G65370, AT2G30050, SGR4, AT4G01810, AT4G32285, AT2G21630, AT3G01340, GOS11,
SYP52, SYP111, GC6, UBP9, UBP10, SYP51, AT2G01600, AT2G01920, AT1G05020, AT5G35200, MEMB11, SYP23, VPS2.1, GOS12, NPSN13, ATSYP24, SNF7.1, VTI13, SYP131, VPS20.2, AT3G23660, AT5G57200, SYP31, AT3G52760, TET8,
CEF, delta-ADR, GRV2, AT3G63460, AT2G36300, VPS11, SYP21, SYP73, AT1G14910, AT1G33340, VAM3, AT4G14160, SYP112, SYP125, SNF7.2, SYP121, SYP72, AT1G16225, AT1G05520, SYP43, SYP41, AT2G27460, SETH5, AT1G25240, AT1G20110,
ERMO2, AT4G25940, SYP71, VCL1, SYP123, AT4G02650, NPSN11, AGD8, SYP42, RPA, SYP124, AT1G14686, SYP122, SYP61, YKT61, VPS60.2, VPS20.1, VPS24.1, AT1G15130, SEC22, UBP11, AT5G52270, AT2G25430, AT5G43670, AT1G68110,
TNO1, SYP132

Identifier: GO:0016050
Synonyms: vesicle organisation
Parent terms: is a organelle organization
Child terms with annotated genes: vesicle budding from membrane (46); vesicle coat assembly (3); vesicle fusion (47); endosome organization (14)
